Formation of the Editosome
Rattus norvegicus, Reactome, Enrichment Map gene sets

Identifier: R-RNO-75094.1
Note: members projected from human orthologs

Genes (5):
A1cf, Apobec1, Apobec2, Apobec3, Apobec4
